BCL11B (BCL11 transcription factor B)
Homo sapiens, ChEA3 tissue library, colon

Content: genes co-expressed with the factor in samples of this tissue

Co-expressed genes (300):
TCF7, TRAT1, LCK, TRBV7-9, TRBC1, TBC1D10C, SEMA4D, TRBC2, RASGRP2, S1PR4, TRBV4-1, CLEC2D, TRAV12-1, FAM78A, TRAC, GZMM, RIPOR2, FCMR, C11orf21, CORO1A, ARHGAP45, TRAF3IP3, ITGAL, PIK3CD, ARMH1,
CD40LG, C16orf54, NLRC3, P2RY8, ARHGAP30, CD37, FGD3, HVCN1, TSPAN32, PRKCB, CD6, CCR9, TRAV14DV4, LTB, GPSM3, IPCEF1, TRAV8-4, TRAV21, RASGRP1, SASH3, KLRK1, RASAL3, IKZF1, AKNA, TRAV8-1,
TRGC1, MYO1G, PSTPIP1, TRGC2, CDC42SE1, ACAP1, TRAV5, NCF1B, BIN2, TBX21, LAT, APBB1IP, VAV1, SEPTIN1, TRBV6-6, EVL, FYB1, RAB37, RP11-1094M14.8, SAP25, ITGB7, GIMAP7, ARHGEF1, PLCB2, TRGV10,
FMNL1, CX3CR1, IL2RB, CD8A, NCF1C, MLC1, MATK, STK10, TRDC, CERKL, KLRF1, SELL, DEF6, SH2D1B, ITK, THEMIS, RNF166, PTCRA, TTC24, MAL, SLAMF6, CCR7, IGHD, ARHGDIB, ADAM8,
TESPA1, EOMES, ARHGAP9, ICAM3, GPR171, TRBV21-1, KCNAB2, CD48, GIMAP1-GIMAP5, DOCK8, ITGAM, PPM1M, FUT7, PYHIN1, WAS, ARHGAP25, HLA-A, FGR, OSCAR, HLA-E, RGS14, LEF1, CD3D, FCRL6, TRBV12-4,
CTSW, PTPN6, BTK, TRAV24, GP9, HLA-C, C19orf38, TRAV6, TMC8, TMEM71, LINGO3, CAMK4, RGS18, LILRA2, MYO1F, KLRC4-KLRK1, S1PR5, DPEP2, FGFBP2, RCSD1, RP11-564A8.8, PTPRC, TRAV12-2, TUBB1, GPR18,
RP11-330H6.5, FRAT1, LIMD2, CARD11, CRIP3, OLIG1, EVI2A, FCER2, TRBV24-1, TRBV6-1, PHOSPHO1, CYTH4, PVRIG, TREML1, SSTR3, CD53, GRAP2, DOK2, PTPRCAP, ANKRD13D, HCLS1, CD8B, PPBP, CDKN2D, VSIR,
ARHGAP4, CD3E, TRBV10-3, NRGN, LAT2, CSK, RGS19, LSP1, HLA-B, ITGB2, TXK, CLEC12A, MOB3A, LCP1, ZNF671, FCRL3, PRAM1, CARMIL2, ITGA2B, TRBV30, PARVG, CD79B, PDE7A, GATA1, ABTB1,
SIPA1, LAPTM5, BTN3A1, NCF2, SSH2, CTD-2545M3.6, LY6G6F, NFAM1, PCP2, AGER, DOCK2, NFE2, ABCD2, JAK3, RP11-75L1.2, GLT1D1, MBP, RASGRP4, LRRC25, ZBTB18, NCF1, TRBV18, CD7, NLRP1, FCRL1,
ATG16L2, INPP5D, CD3G, GATA3, ALOX12, EVI2B, RAC2, PSD4, ZAP70, CFP, PIK3IP1, MNDA, ARRB2, ETS1, KLRB1, PIK3R5, GIMAP4, FCN1, TRAV41, RIN3, PLCH2, CYFIP2, SPI1, CD2, SUSD3,
SIGLEC5, CXorf65, ADGRE5, HCK, WIPF1, ZDHHC18, ACRBP, LYN, LRCH4, TREML2, GTSF1L, OR52K3P, SELPLG, PATL2, LRRK2, LILRA6, YPEL3, FCGR3A, SLC25A37, CPPED1, IL16, TRBV19, ZNF467, BTLA, CMTM2,
TRBV13, RASSF5, KLHL14, ALOX5, R3HDM4, HRH2, SLC46A2, GPR25, RP11-799D4.1, MSX2P1, SUN2, HK3, FOLR3, IRF5, GRK2, BTN3A3, TLR8, CXCR1, LST1, ADCY7, MAP4K1, SNN, P2RY13, RPL7AP64, IL6R
